# microvillar actin bundle assembly

Organism: Bos taurus
Source: Gene Ontology annotations
Aspect: biological process
Evidence codes: IBA biological aspect of ancestor

Assembly of the parallel bundle of actin filaments at the core of a microvillus.

Genes annotated directly (1):
- ESPN (espin): involved in, IBA

Identifier: GO:0030034
Parent terms: is a parallel actin filament bundle assembly; part of microvillus assembly
